ABprppppppp
Caenorhabditis elegans, Alliance of Genome Resources curated wild-type expression

embryonic cell

Identifier: WBbt:0006256
Parent terms: is a embryonic cell

Genes expressed here (4):
- ten-1 (EGF-like domain-containing protein;Teneurin-1;Tox-GHH domain-containing protein): (Nematoda Life Stage, in situ reporter) PMID:15936327
- pal-1 (Homeobox protein pal-1): (Nematoda Life Stage, immunohistochemistry) PMID:11133155
- elt-6 (Transcription factor elt-6): (Nematoda Life Stage, in situ reporter) PMID:11532911
- egl-18 (Putative transcription factor egl-18): (Nematoda Life Stage, in situ reporter) PMID:11532911
